Term: epidermis
Species: Rattus norvegicus
Database: TISSUES (Jensen lab), knowledge channel; confidence from 1 to 5
Description: The outer epithelial layer of the external integument of the animal body that is derived from the embryonic epiblast; specifically: the outer nonsensitive and nonvascular layer of the skin of a vertebrate that overlies the dermis.
Identifier: BTO:0000404
Parent terms: part of skin
Child terms with annotated genes: stratum spinosum (1); epidermal cell (2)
Aspect: BrendaTissueOBO

Genes annotated directly (2):
- Padi3 (peptidyl arginine deiminase 3): confidence 4, UniProtKB-RC
- Padi4 (peptidyl arginine deiminase 4): confidence 4, UniProtKB-RC

Further genes annotated to more specific terms (2):
- Ccn4 (cellular communication network factor 4)
- Isl1 (ISL LIM homeobox 1)
